Relations of Homo sapiens ATP5MK in curated interaction databases, through Pathway Commons

ATP5MK interacts with ACE2 (BioGRID) [PMID 36057605]; ACOT9 (BioGRID) [PMID 31536960]; ADRM1 (IntAct) [PMID 16990800]; ARAF (IntAct/BioGRID) [PMID 25852190]; ARMC6 (IntAct/BioGRID) [PMID 26496610]; ARRDC3 (BioGRID) [PMID 29416926]; ATAD3A (IntAct) [PMID 22453275]; ATP5F1A (BioGRID) [PMID 27499296]; ATP5MG (BioGRID) [PMID 31536960]; AURKB (BioGRID) [PMID 31586073]; BLK (IntAct/BioGRID) [PMID 25852190]; BNIP3 (BioGRID) [PMID 24981860]; BNIP3L (IntAct/BioGRID) [PMID 24981860]; BTRC (BioGRID) [PMID 25900982]; C15orf48 (BioGRID) [PMID 27499296, 31536960]; CAV2 (IntAct/BioGRID) [PMID 31980649]; CBX4 (IntAct/BioGRID) [PMID 26496610]; CCNF (BioGRID) [PMID 36114006]; CFTR (IntAct) [PMID 36012204]; CHCHD10 (BioGRID) [PMID 27499296]; CHCHD2 (BioGRID) [PMID 27499296]; CLEC16A (BioGRID) [PMID 36538041]; CLPP (IntAct/BioGRID) [PMID 26058080, 32628020]; CLUAP1 (BioGRID) [PMID 29615496]; COQ9 (BioGRID) [PMID 27499296].
ATP5MK interacts with COX7A2 (BioGRID) [PMID 31536960]; COX7A2L (BioGRID) [PMID 31536960]; CUL3 (BioGRID) [PMID 35563538]; CYB5R1 (BioGRID) [PMID 31536960]; CYB5R3 (BioGRID) [PMID 31536960]; DCPS (BioGRID) [PMID 29478914]; DDRGK1 (BioGRID) [PMID 32807901]; ECH1 (IntAct) [PMID 29426014]; EGLN3 (BioGRID) [PMID 26972000]; ESR1 (IntAct/BioGRID) [PMID 31527615]; ESR2 (BioGRID) [PMID 29509190]; FZR1 (BioGRID) [PMID 33306668]; HADHA (BioGRID) [PMID 31536960]; HADHB (BioGRID) [PMID 31536960]; HNF4A (BIND) [PMID 14988562]; ILK (IntAct/BioGRID) [PMID 25852190]; INS (BioGRID) [PMID 32457219]; ITFG1 (BioGRID) [PMID 25437307]; KIF14 (BioGRID) [PMID 31586073]; L3MBTL1 (IntAct/BioGRID) [PMID 27705803]; LARP7 (BioGRID) [PMID 26725010]; LIMK1 (IntAct/BioGRID) [PMID 32707033]; LIMK2 (IntAct/BioGRID) [PMID 25852190]; LMBR1L (BioGRID) [PMID 31073040]; MAD2L2 (IntAct/BioGRID) [PMID 29656893].
ATP5MK interacts with MAP1B (BioGRID) [PMID 35777956]; MAPT (IntAct) [PMID 35063084]; METTL14 (BioGRID) [PMID 36597993]; MGST1 (BioGRID) [PMID 31536960]; MGST3 (BioGRID) [PMID 31536960]; MPHOSPH8 (IntAct/BioGRID) [PMID 26496610]; NDUFA4 (BioGRID) [PMID 27499296]; NRBP1 (IntAct/BioGRID) [PMID 32707033]; OCIAD1 (BioGRID) [PMID 27499296]; OCIAD2 (BioGRID) [PMID 31536960]; OTUB1 (IntAct/BioGRID) [PMID 26752685]; PAM16 (BioGRID) [PMID 31536960]; PEX19 (BioGRID) [PMID 33961781]; PHB1 (BioGRID) [PMID 27025967]; PIGS (IntAct/BioGRID) [PMID 26496610]; PKN3 (IntAct/BioGRID) [PMID 32707033]; PRDX1 (BioGRID) [PMID 31536960]; PRKN (BioGRID) [PMID 35256949]; PTPMT1 (BioGRID) [PMID 27499296]; RAB5IF (IntAct) [PMID 17353931]; RAB7A (BioGRID) [PMID 31536960]; RAPGEF2 (IntAct/BioGRID) [PMID 26496610]; RECQL4 (BioGRID) [PMID 29229926]; REEP5 (IntAct/BioGRID) [PMID 26496610]; RNF2 (BioGRID) [PMID 24457600].
ATP5MK interacts with RYBP (IntAct) [PMID 34316702]; SAMD1 (IntAct/BioGRID) [PMID 26496610]; SCCPDH (BioGRID) [PMID 31536960]; SEC61B (BioGRID) [PMID 31536960]; SFXN1 (BioGRID) [PMID 31536960]; SHLD3 (IntAct) [PMID 29656893]; SLC25A20 (BioGRID) [PMID 31536960]; SLC25A3 (BioGRID) [PMID 31536960]; SLC25A5 (BioGRID) [PMID 31536960]; SLC38A1 (IntAct) [PMID 25561175]; SLX4 (IntAct) [PMID 19596235]; SOX2 (BioGRID) [PMID 34732716]; SPATS2L (IntAct/BioGRID) [PMID 26496610]; SPRYD4 (BioGRID) [PMID 27499296]; STK32C (IntAct/BioGRID) [PMID 32707033]; TFDP1 (IntAct/BioGRID) [PMID 27705803]; TSC22D1 (IntAct) [PMID 17353931]; TUBA1C (IntAct/BioGRID) [PMID 26496610]; UBE2I (IntAct/BioGRID) [PMID 26496610]; UBE2O (BioGRID) [PMID 36273042]; UBL4A (BioGRID) [PMID 23246001]; UBQLN4 (IntAct/BioGRID/HPRD) [PMID 16713569]; UFL1 (BioGRID) [PMID 32807901]; UNK (BioGRID) [PMID 25737280]; USP14 (BioGRID) [PMID 30425250].
ATP5MK interacts with VAV1 (IntAct/BioGRID) [PMID 31980649]; VDAC1 (BioGRID) [PMID 31536960]; VDAC3 (BioGRID) [PMID 31536960]; VIRMA (BioGRID) [PMID 29507755]; ZRANB1 (BioGRID) [PMID 35944360].
ATP5MK is in a complex with ATP5F1A (IntAct) [PMID 14681455, 25938092, 26297831]; ATP5F1B (IntAct) [PMID 14681455, 25938092, 26297831]; ATP5F1C (IntAct) [PMID 14681455, 25938092, 26297831]; ATP5F1D (IntAct) [PMID 14681455, 25938092, 26297831]; ATP5F1E (IntAct) [PMID 14681455, 25938092, 26297831]; ATP5F1EP2 (IntAct) [PMID 14681455, 25938092, 26297831]; ATP5MC1 (IntAct) [PMID 14681455, 25938092, 26297831]; ATP5MC2 (IntAct) [PMID 14681455, 25938092, 26297831]; ATP5MC3 (IntAct) [PMID 14681455, 25938092, 26297831]; ATP5ME (IntAct) [PMID 14681455, 25938092, 26297831]; ATP5MF (IntAct) [PMID 14681455, 25938092, 26297831]; ATP5MG (IntAct) [PMID 14681455, 25938092, 26297831]; ATP5MGL (IntAct) [PMID 14681455, 25938092, 26297831]; ATP5MJ (IntAct) [PMID 14681455, 25938092, 26297831]; ATP5PB (IntAct) [PMID 14681455, 25938092, 26297831]; ATP5PD (IntAct) [PMID 14681455, 25938092, 26297831]; ATP5PF (IntAct) [PMID 14681455, 25938092, 26297831]; ATP5PO (IntAct) [PMID 14681455, 25938092, 26297831]; MT-ATP6 (IntAct) [PMID 14681455, 25938092, 26297831]; MT-ATP8 (IntAct) [PMID 14681455, 25938092, 26297831].